Organism: Homo sapiens
Source: GenCC gene-disease validity submissions

Genes (11):
- ANKH (ANKH inorganic pyrophosphate transport regulator): moderate (autosomal dominant, Ambry Genetics)
- BMP5 (bone morphogenetic protein 5): limited (autosomal recessive, PanelApp Australia) PMID:39239663
- KIF5B (kinesin family member 5B): strong (autosomal dominant, PanelApp Australia) PMID:35342932 PMID:36018820
- LOXL4 (lysyl oxidase like 4): limited (autosomal dominant, Ambry Genetics)
- MGP (matrix Gla protein): strong (autosomal dominant, PanelApp Australia) PMID:37675773
- MSGN1 (mesogenin 1): limited (autosomal recessive, Ambry Genetics)
- SEMA3A (semaphorin 3A): definitive (autosomal recessive, G2P) PMID:24124006 PMID:28075028
- SEMA3D (semaphorin 3D): limited (autosomal dominant, PanelApp Australia) PMID:34159400
- SLC26A2 (solute carrier family 26 member 2): strong (autosomal recessive, PanelApp Australia) PMID:11241838 PMID:20301483
- TMEM53 (transmembrane protein 53): strong (autosomal recessive, PanelApp Australia) PMID:33824347
- UXS1 (UDP-glucuronate decarboxylase 1): limited (autosomal dominant, Ambry Genetics)

Disease: skeletal dysplasia
Identifier: MONDO:0018230
